# autosomal dominant nonsyndromic deafness 10

Organism: Xenopus tropicalis
Source: Alliance of Genome Resources disease annotations
Evidence codes: IEA electronic annotation

An autosomal dominant nonsyndromic deafness that is characterized by postlingual onset in the third or forth decade of life with a flat or gently downsloping audioprofiles and has material basis in mutation in the EYA4 gene on chromosome 6q23.

Associated genes (1):
- eya4 (EYA transcriptional coactivator and phosphatase 4): implicated via orthology, IEA based on EYA4 (Hsa)

Identifier: DOID:0110542
Synonyms: autosomal dominant deafness 10; AUTOSOMAL DOMINANT NONSYNDROMIC HEARING LOSS 10; DFNA10
Parent terms: is a autosomal dominant nonsyndromic deafness
